# abnormal endoderm development

Organism: Mus musculus
Source: Mouse Genome Informatics, Mammalian Phenotype annotations of single-gene genotypes

any abnormality in the formation of the innermost of the three primary germ layers of the embryo (the others being mesoderm and ectoderm) during gastrulation; endoderm gives rise to the epithelial lining of the gastrointestinal and respiratory tracts; the parenchyma of the tonsils, the liver, the thymus, the thyroid, the parathyroids, and the pancreas; the epithelial lining of the urinary bladder, urethra, and prostate; and the epithelial lining of the tympanic cavity, tympanic antrum, and auditory tube

Genes whose perturbation gives this phenotype (38):
- Atad3a (ATPase family, AAA domain containing 3A): Atad3a<Gt(E118D03)Wrst>/Atad3a<Gt(E118D03)Wrst> PMID:23372768
- Tpt1 (tumor protein, translationally-controlled 1): Tpt1<tm1.1Yen>/Tpt1<tm1.1Yen> PMID:17475776
- Zic3 (zinc finger protein of the cerebellum 3): Zic3<tm1Bca>/Y PMID:23303524
- Bld (blind): Bld/Bld PMID:448262
- Hsp90b1 (heat shock protein 90, beta (Grp94), member 1): Hsp90b1<tm1Yarg>/Hsp90b1<tm1Yarg> PMID:17634284
- Sox17 (SRY (sex determining region Y)-box 17): Sox17<tm1Ysk>/Sox17<tm1Ysk> PMID:11973269
- Huwe1 (HECT, UBA and WWE domain containing 1): Huwe1<Gt(P036B01)Wrst>/Y
- Cubn (cubilin): Cubn<tm1Sarg>/Cubn<tm1Sarg> PMID:16787536
- Foxa2 (forkhead box A2): Foxa2<tm1Dnl>/Foxa2<tm1Dnl> PMID:8069910
- Serpinb5 (serine (or cysteine) peptidase inhibitor, clade B, member 5): Serpinb5<tm1Zha>/Serpinb5<tm1Zha> PMID:14985257
- Flcn (folliculin): Flcn<Gt(RRX115)Byg>/Flcn<Gt(RRX115)Byg> PMID:21258407
- Metrn (meteorin, glial cell differentiation regulator): Metrn<tm1.1Kong>/Metrn<tm1.1Kong> PMID:24558432
- Mesp2 (mesoderm posterior 2): Mesp1/Mesp2<tm1Ysa>/Mesp1/Mesp2<tm1Ysa> PMID:10887078
- Trim59 (tripartite motif-containing 59): Trim59<tm1Ryag>/Trim59<tm1Ryag> PMID:29467473
- Gata6 (GATA binding protein 6): Gata6<tm1Msp>/Gata6<tm1Msp> PMID:9832509; Gata6<tm1Gsv>/Gata6<tm1Gsv> PMID:9895320
- Dsp (desmoplakin): Dsp<tm2Efu>/Dsp<tm2Efu> PMID:9864371
- Nckap1 (NCK-associated protein 1): Nckap1<khlo>/Nckap1<khlo> PMID:16831833
- Wls (wntless WNT ligand secretion mediator): Wls<Gt(RRJ545)Byg>/Wls<Gt(RRJ545)Byg> PMID:19841259
- Vps41 (VPS41 HOPS complex subunit): Vps41<tm1.1Ywd>/Vps41<tm1.1Ywd> PMID:22698281
- Max (Max protein): Max<tm1Rdp>/Max<tm1Rdp> PMID:10640271
- Fgfr2 (fibroblast growth factor receptor 2): Fgfr2<tm1Lni>/Fgfr2<tm1Lni> PMID:9560232
- Trim28 (tripartite motif-containing 28): Trim28<tm1.2Ipc>/Trim28<tm1.2Ipc> PMID:10851139; Trim28<chatwo>/Trim28<chatwo> PMID:22110054
- Dact1 (dishevelled-binding antagonist of beta-catenin 1): Dact1<tm1.1Bnrc>/Dact1<tm1.1Bnrc> PMID:19701191
- Gdf3 (growth differentiation factor 3): Gdf3<tm1Mms>/Gdf3<tm1Mms> PMID:16368929
- Cripto (cripto, EGF-CFC family member): Cripto<tm1Mms>/Cripto<tm2Mms> PMID:16291788; Cripto<tm2Mms>/Cripto<tm2.1Mms> PMID:16291788
- Grb2 (growth factor receptor bound protein 2): Grb2<tm1Paw>/Grb2<tm1Paw> PMID:9865697
- Hsbp1 (heat shock factor binding protein 1): Hsbp1<tm1Miv>/Hsbp1<tm1Miv> PMID:24380799
- Epb41l5 (erythrocyte membrane protein band 4.1 like 5): Epb41l5<lulu>/Epb41l5<lulu> PMID:17507402; Epb41l5<tm1Sia>/Epb41l5<tm1Sia> PMID:18794329
- Crb2 (crumbs family member 2): Crb2<tm1Vlcg>/Crb2<tm1Vlcg> PMID:22072575
- Flrt3 (fibronectin leucine rich transmembrane protein 3): Flrt3<tm1Rob>/Flrt3<tm1Rob> PMID:18448090
- Ptpn11 (protein tyrosine phosphatase, non-receptor type 11): Ptpn11<tm5Bgn>/Ptpn11<tm5Bgn> PMID:16516835
- Cstf2 (cleavage stimulation factor, 3' pre-RNA subunit 2): Cstf2<Gt(IST10905E6)Tigm>/Y PMID:25460602
- Pdpk1 (3-phosphoinositide dependent protein kinase 1): Pdpk1<tm1.2Mlw>/Pdpk1<tm1.2Mlw> PMID:12110585
- Bptf (bromodomain PHD finger transcription factor): Bptf<tm1.2Cwu>/Bptf<tm1.2Cwu> PMID:18974875
- Ptbp1 (polypyrimidine tract binding protein 1): Ptbp1<tm1Msol>/Ptbp1<tm1Msol> PMID:21423341
- Xrcc1 (X-ray repair complementing 1): Xrcc1<tm1Rpe>/Xrcc1<tm1Rpe> PMID:10191063
- Mesp1 (mesoderm posterior 1): Mesp1/Mesp2<tm1Ysa>/Mesp1/Mesp2<tm1Ysa> PMID:10887078
- Smad4 (SMAD family member 4): Smad4<tm1Cxd>/Smad4<tm1Cxd> PMID:9520423; Smad4<tm1.1Rob>/Smad4<tm1.1Rob> PMID:15215210

Further genes annotated to more specific terms (11):
Hira, Drap1, Ift172, Foxh1, Otx2, Dpy30, Nodal, Col2a1, Nsd1, Sall4, Apc

Identifier: MP:0001685
Synonyms: abnormal definitive endoderm development; abnormal endoderm differentiation; abnormal entoderm development
Parent terms: is a abnormal germ layer development
Child terms with annotated genes: abnormal mesendoderm development (13)
